# ABarapap

Organism: Caenorhabditis elegans
Source: Alliance of Genome Resources curated wild-type expression

embryonic cell

Genes expressed here (4):
- egl-18 (Putative transcription factor egl-18): (Nematoda Life Stage, in situ reporter) PMID:11532911
- elt-6 (Transcription factor elt-6): (Nematoda Life Stage, in situ reporter) PMID:11532911
- hlh-2 (Helix-loop-helix protein hlh-2): (Nematoda Life Stage, immunohistochemistry) PMID:9187144
- pha-4 (Defective pharyngeal development protein 4): (Nematoda Life Stage, immunohistochemistry) PMID:9649499

Identifier: WBbt:0006334
Parent terms: is a embryonic cell
